Organism: Homo sapiens
Source: Probes & Drugs

Targets (7):
- BLK (BLK proto-oncogene, Src family tyrosine kinase): biochemical pActivity 5.21
- BMX (BMX non-receptor tyrosine kinase): biochemical pActivity 7.82
- BTK (Bruton tyrosine kinase): biochemical pActivity 8.3
- ERBB2 (erb-b2 receptor tyrosine kinase 2): biochemical pActivity 6.26
- ERBB4 (erb-b2 receptor tyrosine kinase 4): biochemical pActivity 6.46
- TEC (tec protein tyrosine kinase): biochemical pActivity 6.46
- TXK (TXK tyrosine kinase): biochemical pActivity 6.25

Compound: ACP-5862
